Organism: Homo sapiens
Source: Enrichr library Orphanet Augmented 2021
Set type: genes associated with a disease
Resource: http://www.orphadata.org/

Genes (101):
- ALG5 (ALG5 dolichyl-phosphate beta-glucosyltransferase)
- AP3B1 (adaptor related protein complex 3 subunit beta 1)
- ARCN1 (archain 1 coat protein complex I subunit delta)
- ARF4 (ARF GTPase 4)
- ARFIP1 (ARF interacting protein 1)
- ATP13A3 (ATPase 13A3)
- BZW1 (basic leucine zipper and W2 domains 1)
- C1GALT1C1 (C1GALT1 specific chaperone 1)
- C5orf15 (chromosome 5 open reading frame 15)
- CALU (calumenin)
- CANX (calnexin)
- CAPZA1 (capping actin protein of muscle Z-line subunit alpha 1)
- CCDC47 (coiled-coil domain containing 47)
- CD164 (CD164 molecule)
- CLINT1 (clathrin interactor 1)
- CMTM6 (CKLF like MARVEL transmembrane domain containing 6)
- CNIH1 (cornichon family member 1)
- COPB1 (coat protein complex I subunit beta 1)
- COPB2 (coat protein complex I subunit beta 2)
- CPNE3 (copine 3)
- DDOST (dolichyl-diphosphooligosaccharide--protein glycosyltransferase non-catalytic subunit)
- DDX21 (DExD-box helicase 21)
- DESI2 (desumoylating isopeptidase 2)
- DNAJC3 (DnaJ heat shock protein family (Hsp40) member C3)
- EIF2S1 (eukaryotic translation initiation factor 2 subunit alpha)
- ERGIC2 (ERGIC and golgi 2)
- ETF1 (eukaryotic translation termination factor 1)
- G3BP1 (G3BP stress granule assembly factor 1)
- GALNT1 (polypeptide N-acetylgalactosaminyltransferase 1)
- GNPNAT1 (glucosamine-phosphate N-acetyltransferase 1)
- GOLT1B (golgi transport 1B)
- HEXB (hexosaminidase subunit beta)
- IDE (insulin degrading enzyme)
- KDELR2 (KDEL endoplasmic reticulum protein retention receptor 2)
- LAMP2 (lysosome associated membrane protein 2)
- LMAN1 (lectin, mannose binding 1)
- LYPLA1 (lysophospholipase 1)
- MAGT1 (magnesium transporter 1)
- MESD (mesoderm development LRP chaperone)
- MGAT2 (alpha-1,6-mannosyl-glycoprotein 2-beta-N-acetylglucosaminyltransferase)
- MMADHC (metabolism of cobalamin associated D)
- MOSPD1 (motile sperm domain containing 1)
- MTDH (metadherin)
- NAA50 (N-alpha-acetyltransferase 50, NatE catalytic subunit)
- NEDD1 (NEDD1 gamma-tubulin ring complex targeting factor)
- OSTC (oligosaccharyltransferase complex non-catalytic subunit)
- PDIA3 (protein disulfide isomerase family A member 3)
- PDIA4 (protein disulfide isomerase family A member 4)
- PDIA6 (protein disulfide isomerase family A member 6)
- PI4K2B (phosphatidylinositol 4-kinase type 2 beta)
- PIGK (phosphatidylinositol glycan anchor biosynthesis class K)
- PIGN (phosphatidylinositol glycan anchor biosynthesis class N)
- POFUT1 (protein O-fucosyltransferase 1)
- PRDX3 (peroxiredoxin 3)
- PRDX4 (peroxiredoxin 4)
- PRELID3B (PRELI domain containing 3B)
- PRRC1 (proline rich coiled-coil 1)
- RARS1 (arginyl-tRNA synthetase 1)
- RECQL (RecQ like helicase)
- RPN1 (ribophorin I)
- RPN2 (ribophorin II)
- SDHD (succinate dehydrogenase complex subunit D)
- SEC61A1 (SEC61 translocon subunit alpha 1)
- SEL1L (SEL1L adaptor subunit of SYVN1 ubiquitin ligase)
- SELENOF (selenoprotein F)
- SELENOS (selenoprotein S)
- SLC30A5 (solute carrier family 30 member 5)
- SLC30A6 (solute carrier family 30 member 6)
- SLC30A7 (solute carrier family 30 member 7)
- SLC33A1 (solute carrier family 33 member 1)
- SLC35F5 (solute carrier family 35 member F5)
- SLC39A9 (solute carrier family 39 member 9)
- SLC71A2 (solute carrier family 71 member 2)
- SPCS3 (signal peptidase complex subunit 3)
- SPPL2A (signal peptide peptidase like 2A)
- SPTLC1 (serine palmitoyltransferase long chain base subunit 1)
- SRP54 (signal recognition particle 54)
- SSR1 (signal sequence receptor subunit 1)
- SSR3 (signal sequence receptor subunit 3)
- STT3A (STT3 oligosaccharyltransferase complex catalytic subunit A)
- STT3B (STT3 oligosaccharyltransferase complex catalytic subunit B)
- SUCLG2 (succinate-CoA ligase GDP-forming subunit beta)
- SURF4 (surfeit 4)
- SYPL1 (synaptophysin like 1)
- TM9SF2 (transmembrane 9 superfamily member 2)
- TM9SF3 (transmembrane 9 superfamily member 3)
- TMBIM6 (transmembrane BAX inhibitor motif containing 6)
- TMED10 (transmembrane p24 trafficking protein 10)
- TMED2 (transmembrane p24 trafficking protein 2)
- TMED5 (transmembrane p24 trafficking protein 5)
- TMED7 (transmembrane p24 trafficking protein 7)
- TMEM39A (transmembrane protein 39A)
- TMX1 (thioredoxin related transmembrane protein 1)
- TRAM1 (translocation associated membrane protein 1)
- TVP23B (trans-golgi network vesicle protein 23 homolog B)
- TWF1 (twinfilin actin binding protein 1)
- TWSG1 (twisted gastrulation BMP signaling modulator 1)
- TXNDC9 (thioredoxin domain containing 9)
- YIPF5 (Yip1 domain family member 5)
- YME1L1 (YME1 like 1 ATPase)
- ZMPSTE24 (zinc metallopeptidase STE24)

Gene set: X-linked immunodeficiency with magnesium defect, Epstein-Barr virus infection and neoplasia ORPHA:317476
